signaling receptor complex adaptor activity
Drosophila melanogaster, Gene Ontology annotations

The binding activity of a molecule that provides a physical support for the assembly of a multiprotein receptor signaling complex.

Identifier: GO:0030159
Synonyms: receptor signaling complex adaptor activity; receptor signaling complex scaffold activity; receptor signaling complex scaffold protein activity; receptor signalling complex adaptor activity; receptor signalling complex scaffold activity
Parent terms: is a signaling adaptor activity
Child terms with annotated genes: transmembrane receptor protein tyrosine kinase adaptor activity (5); synaptic receptor adaptor activity (1)
Aspect: molecular function
Evidence codes: IBA biological aspect of ancestor; IDA direct assay; IEA electronic annotation; IMP mutant phenotype; IPI physical interaction; TAS traceable author statement

Genes annotated directly (7):
- drk (downstream of receptor kinase): enables, IPI with sev, dos (part of sevenless signaling pathway) PMID:12128212; IPI with Egfr (part of epidermal growth factor receptor signaling pathway) PMID:7601354; IPI with Sos PMID:7781603; IPI with Sos PMID:8462098; 1 more
- Gbeta13F (G protein beta subunit 13F): enables, IBA
- Gbeta5 (G protein beta subunit 5): enables, IBA
- Gbeta76C (G protein beta subunit 76C): enables, IBA
- syd (sunday driver): enables, IPI with side-IV (has input side-IV; has input Liprin-alpha; part of synapse assembly; occurs in presynaptic cytosol) PMID:38381608; IBA; IEA
- inaD (inactivation no afterpotential D): enables, TAS PMID:11707492; IMP PMID:9230432; IDA PMID:9356510; IMP PMID:9356510
- dsh (dishevelled): enables, IDA (has input arr; has input fz2; has input Axn; part of canonical Wnt signaling pathway) PMID:12711303; IMP (part of canonical Wnt signaling pathway; has input Axn) PMID:22645652

Further genes annotated to more specific terms (6):
CG13398, chico, csw, Lnk, Prosap, stumps
